# NONHSAG024078

Organism: Homo sapiens
Source: miEAA, NPInter mature

microRNAs (3):
hsa-miR-192-3p, hsa-miR-215-5p, hsa-miR-493-5p
